# vertical nucleus of diagonal band

Organism: Mus musculus
Source: Alliance of Genome Resources curated wild-type expression
Aspect: anatomical structure

Genes expressed here (1):
- Lingo1 (leucine rich repeat and Ig domain containing 1): (TS28, immunohistochemistry) PMID:18186492

Identifier: EMAPA:38328
Parent terms: is a nucleus of diagonal band
